# Helicobacter pylori infection

Organism: Homo sapiens
Source: Human Phenotype Ontology gene annotations

A recurrent infection of the GI tract with helicobacter pylori, a gram-negative, microaerophilic bacterium usually found in the stomach.

Genes with this phenotype in their diseases (5):
- IFNGR1 (interferon gamma receptor 1): Helicobacter Infections (OMIM:600263)
- STOX1 (storkhead box 1): Preeclampsia (ORPHA:275555, very rare)
- FLT1 (fms related receptor tyrosine kinase 1): Preeclampsia (ORPHA:275555, very rare)
- CORIN (corin, serine peptidase): Preeclampsia (ORPHA:275555, very rare)
- CARMIL2 (capping protein regulator and myosin 1 linker 2): severe combined immunodeficiency due to CARMIL2 deficiency (OMIM:618131, 1/6)

Identifier: HP:0005202
Parent terms: is a Recurrent infection of the gastrointestinal tract
